Organism: Homo sapiens
Source: Harmonizome dataset GO Molecular Function Annotations 2023
Set type: molecular function
Association: gene-molecular function associations from curated gene annotations
Measurement: association by literature curation

Genes (24):
CH25H CYP11A1 CYP11B1 CYP11B2 CYP17A1 CYP19A1 CYP1A1 CYP1A2 CYP1B1 CYP21A2 CYP27A1 CYP2B6 CYP2C19 CYP2C8 CYP2C9 CYP39A1 CYP3A4 CYP3A43 CYP3A5 CYP3A7 CYP46A1 CYP7A1 CYP7B1 CYP8B1

Gene list: steroid hydroxylase activity
Catalysis of the formation of a hydroxyl group on a steroid by incorporation of oxygen from O2. (Gene Ontology, GO_0008395)
Link: http://amigo.geneontology.org/amigo/term/GO:0008395
